Structure: ocellar retinula cell
Species: Drosophila melanogaster
Database: Alliance of Genome Resources curated wild-type expression
Description: Photoreceptor cell of an adult ocellus. It expresses the violet-sensitive Rh2 (Jean-Guillaume and Kumar, 2022). Its axons are found proximal to its nucleus, and they target their corresponding ocellar ganglion (Caldwell et al., 2007). The lateral ocelli each have around 100 photoreceptor cells, whereas the medial one has around 75 (Dorkenwald et al., 2024). Some of these cells directly target the lobula or lobula plate (Jean-Guillaume and Kumar, 2022). These cells aid flight stabilization and augment the phototactic response (Jean-Guillaume and Kumar, 2022). They form simpler circuits with fewer connections before reaching the central brain, resulting in faster transmission of information (Jean-Guillaume and Kumar, 2022).
Identifier: FBbt:00004242
Synonyms: ocellar photoreceptor cell; ocellus photoreceptor; ocellus retinula cell
Parent terms: is a sensory organ cell; is a rhabdomeric photoreceptor cell; is a adult sensory neuron
Child terms with annotated genes: ocellus rhabdomere (6)

Genes expressed here (8):
- aPKC (atypical protein kinase C): (adult stage, immunohistochemistry) PMID:22608020
- Atpalpha (Na pump alpha subunit): (adult stage, immunohistochemistry) PMID:22608020
- Crys (Crystallin): (pupal stage, northern) PMID:10049575
- Galphai (G protein alpha subunit i): (adult stage, immunohistochemistry) PMID:2108229
- lola (longitudinals lacking): (adult stage, immunohistochemistry) PMID:26769100
- Pph13 (PvuII-PstI homology 13): (adult stage, immunohistochemistry) PMID:26769100
- Rh2 (Rhodopsin 2): (adult stage, immunohistochemistry) PMID:26952983
- trp (transient receptor potential): (adult stage, immunohistochemistry) PMID:22608020

Further genes annotated to more specific terms (6):
crb ninaC Patj sdt shg veli
